Organism: Mus musculus (genes given as human orthologs)
Source: Harmonizome dataset WikiPathways Pathways 2014
Set type: pathway

Genes (68):
CYP8B1, FABP5, DBI, ACSBG2, PPARG, CD36, ILK, CYP7A1, PCK1, SLC27A5, SCD, APOA1, SLC27A4, ACAA1, ACOX3, CPT2, CPT1C, UCP1, HMGCS2, CYP4A11, FABP2, FABP7, ACOX1, SCP2, OLR1,
ACSBG1, PCK2, PPARA, APOA5, EHHADH, FABP3, SLC27A2, PDPK1, PPARD, SORBS1, ACSL4, GK2, CYP4A22, ADIPOQ, CPT1B, UBC, CPT1A, RXRG, ME1, ACADM, AQP7, MMP1, FABP4, ACOX2, ACSL3,
PLIN1, ANGPTL4, NR1H3, FABP6, SLC27A1, SLC27A6, FABP1, LPL, ACSL5, APOA2, PLTP, ACSL1, CYP27A1, RXRA, FADS2, ACADL, ACSL6, RXRB

Gene set: PPAR signaling pathway(Mus musculus)
Link: http://www.wikipathways.org/instance/WP2316_r69143
